ARF1
Saccharomyces cerevisiae, YeastEnrichr library PPI Hubs BioGRID 2018

Set type: interaction partners of the named gene

Genes (104):
SSO2 SEC27 COP1 GIS2 PUF3 APL2 RET2 KIN82 LEM3 VPS68 BFR1 TRX2 GGA1 CHS6 YDJ1 EMP70 YKT6 TPO3 MMS22 ERP1 SBP1 STV1 PMA1 GEA1 RPN1
PEX11 ESA1 GOT1 SSA1 SRO9 EPT1 ERV25 ALO1 COX20 EMP47 SNA3 AKR1 PAB1 BSC6 SED5 RPT5 CCR4 BUD7 GPI16 CMR1 SFT2 PEX35 BET1 CHS5 SSA2
CPR8 IES3 PXA2 BAP2 HOG1 TLG2 TVP15 ERV29 LSM1 SWP1 CTF13 RPN11 PSG1 HXT1 SYT1 SEC7 SNF1 BCH2 SSO1 RBD2 UBC YPT1 GCS1 DHH1 VAM3
SEC22 ANY1 SSB2 RPN10 GGA2 GLO3 GEA2 SEC21 SNC1 RVB2 BCH1 RUD3 RET3 YBL029C-A SEC26 BOS1 ARF2 SLF1 KEX1 NAB2 RPC40 MGT1 RVB1 SEN15 PXA1
ARF1 VVS1 QDR2 SEC28
